# Endosteal hyperostosis, Worth type

Organism: Homo sapiens
Source: Orphanet rare diseases and associated genes

A rare primary bone dysplasia characterized by increased and diffuse skeletal densification, particularly of the cranial vault and tubular long bones, that is not associated with an increased risk of fracture. Craniofacial anomalies usually develop during adolescence and include a prominent forehead, wide and deep mandibles, a flat nasal bridge, taurus palatinus and an increased gonial angle. Neurological complications are present in approximately one fifth of affected patients, usually in the form of entrapment neuropathies such as hearing loss, and are secondary to nerve tissue compression by hyperostotic bone, cerebellar disturbances due to a reduction in size of the posterior cranial fossa or tonsillar herniation, and chronic intracranial hypertension.

Associated genes (1):
- LRP5 (LDL receptor related protein 5): disease-causing germline mutation(s), PMID:12579474

Identifier: ORPHA:2790
Parent terms: is a Primary bone dysplasia with increased bone density
